Uveitis
Homo sapiens, Enrichr library GeDiPNet 2023

Set type: genes associated with a disease
Resource: http://gedipnet.bicnirrh.res.in/

Genes (42):
ALB BCL10 BIRC3 BTNL2 CALB2 CAPN5 CASP10 CRYAA CRYBB2 DNASE1L3 ERAP1 FAS FASLG FOXP1 GPR35 HLA-B HLA-DRB1 HSPA9 IGH IKBKG IL19 IL23R IL6 IL6R INAVA
LACC1 MALT1 MBTPS2 MIF MST1 NLRC4 NLRP1 NLRP3 NOD2 PRKCD RASGRP1 RBP3 SAG SERPINF1 SOD2 TCF4 TNFRSF1A
